Transcription factor: ZNF334 (zinc finger protein 334)
Species: Homo sapiens
Database: TransmiR v3, ChIP-seq

Level 1: binding at a predicted promoter (13):
- hsa-mir-422a
- hsa-mir-12136
- hsa-mir-7-3
- hsa-mir-1302-10
- hsa-mir-486-1
- hsa-mir-4440
- hsa-mir-7161
- hsa-mir-1302-3
- hsa-mir-2467
- hsa-mir-4793
- hsa-mir-153-1
- hsa-mir-4441
- hsa-mir-6859-2

Level 2: binding at a promoter supported by high-throughput data (3):
- hsa-mir-1253
- hsa-mir-4485
- hsa-mir-6859-3
